Organism: Sus scrofa
Source: Gene Ontology annotations
Aspect: biological process
Evidence codes: IEA electronic annotation

Genes annotated directly (1):
- NOS1 (nitric oxide synthase 1): involved in, IEA

Further genes annotated to more specific terms (28):
ADRA2A CASQ2 CBARP COMMD1 EPO EPPIN FKBP1B GABRE HAMP HTR1B ISCU KCNE1 KCNE5 KCNH2 MCUB MMP9 NEDD4 NEDD4L OSR1 PACSIN3 PCSK9 PLN PTK2B UCP2 WNK1
WNK2 WNK3 WNK4

GO term: negative regulation of monoatomic ion transport
Any process that stops, prevents, or reduces the frequency, rate or extent of the directed movement of charged atoms or small charged molecules into, out of or within a cell, or between cells, by means of some agent such as a transporter or pore.
Identifier: GO:0043271
Synonyms: down regulation of ion transport; down-regulation of ion transport; downregulation of ion transport
Parent terms: is a regulation of monoatomic ion transport; is a negative regulation of transport
Regulates: negatively regulates monoatomic ion transport
Child terms with annotated genes: negative regulation of sodium ion transport (9); negative regulation of serotonin secretion (1); negative regulation of iron ion transport (2); negative regulation of monoatomic ion transmembrane transport (17); negative regulation of potassium ion transport (7); negative regulation of calcium ion transport (9); negative regulation of monoatomic anion transport (1)
